# lung vasculature development (GO:0060426)

Organism: Danio rerio
Source: FishEnrichr library GO Biological Process GeneRIF Predicted zscore
Set type: genes predicted for the term from their co-expression with genes already linked to it

Genes (81):
srgap2, appb, tmem88a, dpt, egfra, trpv4, bmp10, pdgfrb, clcn2b, igfbp6b, macf1a, pth2, s1pr1, igf2b, tgfb1a, sptan1, epas1b, snap25a, s100b, mlc1, crhb, spry4, rhoua, tie1, fabp7a,
crispld2, ccdc136b, egr1, esama, foxo6b, pgk1, cntn1b, sox7, sdc4, mstna, chd5, serpine1, kank3, ccdc80, heg1, cplx2a, gadd45ba, il4r.1, tcf21, ldb2a, slc1a2b, il6st, socs3a, ppp3ca, eng,
cldn5a, kdrl, vegfd, ntn1b, kdr, sox18, egfl7, zeb1b, crip2, gadd45ab, wt1b, robo4, tfpi2, ndrg4, aqp8a.1, kdm6ba, fosl2, jun, fosab, slc4a4a, acvrl1, dll4, zbtb4, cdh5, ddit3,
gas6, cxcl18b, cyp26b1, notch1b, jdp2b, dclk2a
